Organism: Homo sapiens
Source: Probes & Drugs

Targets (10):
- AMPC: biochemical pActivity 5.45
- FBXO3 (F-box protein 3): biochemical pActivity 4.6
- FFP: biochemical pActivity 4.65
- GAA (alpha glucosidase): biochemical pActivity 4.45
- KMT2A (lysine methyltransferase 2A): biochemical pActivity 4.2
- MEN1 (menin 1): biochemical pActivity 4.95
- MEX-5: biochemical pActivity 4.69
- POLB (DNA polymerase beta): biochemical pActivity 4.8
- POS-1: biochemical pActivity 4.41
- TGR: biochemical pActivity 4.4

Compound: DAM-IN-1
